# 16188652-table1a

Organism: Homo sapiens
Source: Harmonizome dataset GeneSigDB Published Gene Signatures
Set type: PubMedID
Association: gene-PubMedID associations by PubMedID of publication reporting gene signature
Measurement: association by data aggregation

Genes (50):
- AGO2 (argonaute RISC catalytic component 2)
- AIM2 (absent in melanoma 2)
- ALDOA (aldolase, fructose-bisphosphate A)
- ASPM (assembly factor for spindle microtubules)
- AURKA (aurora kinase A)
- BIRC5 (baculoviral IAP repeat containing 5)
- CBX3 (chromobox 3)
- CCT2 (chaperonin containing TCP1 subunit 2)
- CENPW (centromere protein W)
- CHRM3 (cholinergic receptor muscarinic 3)
- CKS1B (CDC28 protein kinase regulatory subunit 1B)
- CMSS1 (cms1 ribosomal small subunit homolog)
- CPSF3 (cleavage and polyadenylation specific factor 3)
- DSG2 (desmoglein 2)
- ENO1 (enolase 1)
- EXOSC4 (exosome component 4)
- FABP5P11 (fatty acid binding protein 5 pseudogene 11)
- FASTKD4 (FASTK mitochondrial RNA regulator 4)
- IFI16 (interferon gamma inducible protein 16)
- ILF3 (interleukin enhancer binding factor 3)
- KIF14 (kinesin family member 14)
- KIF20B (kinesin family member 20B)
- LARS2 (leucyl-tRNA synthetase 2, mitochondrial)
- LAS1L (LAS1 like ribosome biogenesis factor)
- LGALS1 (galectin 1)
- MTPAP (mitochondrial poly(A) polymerase)
- NADK (NAD kinase)
- NOL11 (nucleolar protein 11)
- OPN3 (opsin 3)
- PDHA1 (pyruvate dehydrogenase E1 subunit alpha 1)
- PFN1 (profilin 1)
- PSMD4 (proteasome 26S subunit ubiquitin receptor, non-ATPase 4)
- RAD18 (RAD18 E3 ubiquitin protein ligase)
- RAN (RAN, member RAS oncogene family)
- RFC4 (replication factor C subunit 4)
- ROBO1 (roundabout guidance receptor 1)
- RUMY3 (RUMY family member 3)
- RUVBL1 (RuvB like AAA ATPase 1)
- SELENOI (selenoprotein I)
- SLC19A1 (solute carrier family 19 member 1)
- SNX5 (sorting nexin 5)
- TAGLN2 (transgelin 2)
- TBCB (tubulin folding cofactor B)
- TCOF1 (treacle ribosome biogenesis factor 1)
- TMPO (thymopoietin)
- TRIP13 (thyroid hormone receptor interactor 13)
- UBE2I (ubiquitin conjugating enzyme E2 I)
- WEE1 (WEE1 G2 checkpoint kinase)
- YWHAZ (tyrosine 3-monooxygenase/tryptophan 5-monooxygenase activation protein zeta)
- ZNF829 (zinc finger protein 829)

Study: PMID:16188652
Link: http://genesigdb.org/genesigdb/signaturedetail.jsp?signatureId=16188652-table1a
